Organism: Homo sapiens
Source: miEAA, miRWalk GO mature

microRNAs (12):
- hsa-let-7b-5p
- hsa-let-7i
- hsa-miR-1-3p
- hsa-miR-193b-3p
- hsa-miR-210-3p
- hsa-miR-30a-5p
- hsa-miR-331-3p
- hsa-miR-34a-5p
- hsa-miR-373-3p
- hsa-miR-375-3p
- hsa-miR-505-3p
- hsa-miR-769-5p

microRNA set: GO0007129 synapsis
